# phospholipid transport

Organism: Schizosaccharomyces pombe
Source: Gene Ontology annotations
Aspect: biological process
Evidence codes: IBA biological aspect of ancestor; IEA electronic annotation

The directed movement of phospholipids into, out of or within a cell, or between cells, by means of some agent such as a transporter or pore. Phospholipids are any lipids containing phosphoric acid as a mono- or diester.

Genes annotated directly (2):
- csr101 (sec14 family protein): involved in, IBA; IEA
- csr102 (sec14 cytosolic factor family phosphatidylinositol transporter): involved in, IBA; IEA

Genes annotated directly: involved in, IEA (6):
neo1 pdr16 dnf1 dnf2 SPOM_SPBC887.12 SPOM_SPAC4F10.16C

Genes annotated directly: involved in, IBA (5):
ups1, ups2, mdm12, csr103, mdm34

Further genes annotated to more specific terms (19):
vps1301, mug89, rga10, emr1, tco1, ivn1, spo20, ppk22, hem25, atg9, atg2, pls1, mdm35, mmm1, vps1302, SPOM_SPAPB1A10.07C, ist2, ppk14, mdm10

Identifier: GO:0015914
Parent terms: is a lipid transport; is a organophosphate ester transport
Child terms with annotated genes: aminophospholipid transport (3); phospholipid translocation (14); intermembrane phospholipid transfer (17); isopentenyl pyrophosphate import into mitochondrion (1)
